Set: Synovitis
Species: Homo sapiens
Database: Harmonizome dataset DisGeNET Gene-Disease Associations
Description: A connective tissue disease that results_in inflammation located_in synovial membrane that lines a synovial joint which causes pain and swelling. (Human Disease Ontology, DOID_2703)
Link: https://www.disgenet.org/browser/0/1/0/C0039103
Set type: disease
Association: gene-disease associations curated from genetic association studies
Measurement: genetic association by data aggregation from genome-wide association and other genetic association studies

Genes (194):
ABCB6, ACCS, ACLY, ACSS2, ADAM8, ADIPOQ, ADORA2A, AGER, AGTR2, AQP1, AREG, BRAF, C4BPA, CAPG, CARD14, CCL2, CCL5, CCL8, CCN2, CCR5, CCR6, CCR7, CD14, CD163, CD274,
CD44, CD46, CD47, CD58, CD68, CDH11, CDKAL1, CHI3L1, CIP2A, CISH, CLU, CMC1, COL2A1, COMP, CPB1, CPB2, CRP, CRYGD, CSF1, CSF1R, CSTB, CXCL10, CXCL13, CXCL8, CXCL9,
DCXR, DDR2, DHCR24, DKK1, DOCK2, DPEP1, DPP4, EDN1, EFNA5, EGFR, F2R, F2RL1, FGFR3, FLT4, FN1, FOLR2, FZD5, GADD45B, GLI3, GNAQ, GPBAR1, GPI, HLA-B, HLA-DRB1, HMGB1,
HPN, HSD11B1, ICAM1, IDO1, IFNG, IKBKB, IL10, IL15, IL17A, IL18, IL1A, IL1B, IL1RN, IL23A, IL23R, IL34, IL37, IL4, IL5, IL6, LARS1, LGALS3, LOC102724428, LPIN2, MAOB,
MAP2K1, MARCO, MC3R, MDM2, MFAP4, MINDY4, MMP13, MMP3, MMP9, MOK, MT-CO1, MTOR, MUC19, MYH2, NGF, NMT1, NOD2, NR1I2, PAPPA, PDCD1, PF4, PIK3CA, PIK3CB, PIK3CD, PIK3CG,
PIP, PKD2L1, PLA2G15, PLAU, PLG, POLR3A, POMC, PRAP1, PRDX2, PRKAA1, PRKAA2, PRKAB1, PRNP, PRSS2, PRTN3, PSTPIP2, PTGS1, PTPN11, PTPN22, RETN, RPS23, S100A8, SAAL1, SDC4, SERPINE1,
SFRP1, SIK1, SLC40A1, SLC52A2, SLC5A12, SMUG1, SOAT1, SOCS3, SPHK2, SPP1, SRM, SRMS, STAT1, STAT3, STAT4, TAC1, TGFA, TGFBI, TGM2, THBS1, TIMP1, TLR2, TLR4, TMEM60, TNC,
TNF, TNFAIP3, TNFRSF11B, TNFRSF13B, TNFRSF8, TNFSF11, TNFSF13, TNFSF13B, TP53, TRAF1, TRAF6, TRAP, TRPC5, TTR, TYMP, VCAM1, VEGFA, VEGFC, XCL1
